# POU6F2 (POU class 6 homeobox 2)

Organism: Homo sapiens
Source: ChEA3 tissue library, innate immunity
Content: genes co-expressed with the factor in samples of this tissue

Co-expressed genes (300):
TEX11, NFX1, USP29, CTD-2542C24.2, RPS11P6, RPS26P56, TULP1, C1orf167, MBLAC1, RP11-347J14.4, RP5-1009N12.1, PABPC1P11, RGR, RP11-1016B18.1, LGSN, AL049794.1, RASSF9, ADAMTS7P4, CES3, OR11H13P, SNTN, RP11-432M8.18, RP11-364B6.2, RPSAP49, IGSF1,
MTND5P5, CFAP65, EIF3EP2, C6orf163, TREML2, ESAM, RBM41, DBIL5P2, RPL36AP13, ANKFN1, ZNF460, ZNF780B, RPS6P7, CYP17A1, RP11-236P24.1, RP11-308D16.2, OR11H12, OR2AO1P, EEF1DP6, FAM90A18, FAM90A19, HMGB1P7, FAM90A9, FAM90A16, CCDC187,
RP11-1060J15.3, MROH2B, RP11-142L1.3, CTD-2643K12.1, PCGF7P, SRMP2, HMGB1P16, SHLD2P2, CH17-60O17.7, RP3-340H11.2, RPS3AP41, RP11-1084A12.1, RP11-151H2.3, RP11-834C11.7, NMD3P1, RP11-677M14.6, RPL32P26, RP11-480N24.4, ST13P5, DAO, XBP1P1, RNF43, IGKV1-9, MBD3L3, RP11-73E6.2,
OTP, RP11-383F6.1, IL20RB, RPS6P16, TEX12, RP11-472B18.1, FTLP15, PRR23C, FAM90A24, UCP3, AC003006.7, RP11-175P19.2, RP11-50E11.2, ZSCAN21, RP11-95J11.1, ART4, NME9, RP11-766H1.1, OBSCN-AS1, PIGFP2, ART3, RP5-961K14.2, PPP1R14D, EPS15P1, CPN2,
ANAPC4, CTD-2179L22.1, BCL2L15, OR2A7, TRAV29DV5, RP3-499B10.3, OR11A1, DND1P1, CTD-2568A17.1, MATN1, STRIP1, RP11-355O1.7, BANK1, CEP164P1, LYG2, SLC28A2, TTC16, SLC23A3, DPPA3, ZPBP2, PRKXP1, SMIM31, ZNF559, FLJ42102, FAM238B,
TARM1, PCDH9, PDILT, TMEM213, HERPUD2, SOSTDC1, DRC5, KCNJ12, TPTE2P2, EHMT1, XRCC6P2, DPH7, RP13-585F24.1, RGSL1, C20orf144, DFFB, FBXW12, ZRSR2P1, GFRAL, MYO18B, FAM9C, SPDYE2B, RPS12P20, AGAP10P, ZNF594,
TMC2, PRORSD1P, TSPAN19, MTCO1P25, FAM74A4, MOV10L1, RP11-767N6.2, UNC45B, CD300LD, HMGB1P8, RP11-564A8.4, ANXA13, FAM50B, TSACC, NOS2P3, RPL17P33, RPSAP18, ARHGAP42P4, DMGDH, SYPL2, C8orf74, FLG2, VN1R2, GDF5, SYCE2,
CTD-3035D6.1, ZNF695, WDR72, DMBX1, PTCHD1, RP11-346I3.2, PANO1, RP11-253E3.1, THAP12P9, PROX2, SDHAF3, PCDHGA5, INGX, DET1, AC007040.11, FAM153B, PYHIN1, CKLF-CMTM1, CDC20B, ZNF221, SPPL2B, CEACAM22P, ADIPOQ, BMS1P17, IYD,
SHISAL2A, GVQW1, AC007969.5, RP11-111H13.1, RP11-333E13.4, RP11-69L16.5, SPMIP5, RP11-153I24.5, TOP3A, WFDC11, SLC22A25, AL365202.1, KLF2P4, RAX2, MORN1, CTRL, GDPD4, EMBP1, SLC6A14, FCRL5, H3C6, OSBPL7, RP11-77H9.1, PKD2L2, WFDC3,
SBSPON, SLC19A4P, PDE7B, RP11-209M4.1, MYH7B, RP11-464D20.2, ANKRD45, IGHV3-30, SACK1C, RP1-76C18.1, LDHAL6CP, FFAR1, TEX15, PRSS40A, LRRTM4, AC008072.1, PRND, GPX2, RP11-624J6.2, SMIM22, SHLD1, LIN7B, RP5-1063M23.3, ASB16, MRLN,
CNBD2, AC008686.1, CARM1LP, TPRXL, TM4SF20, UGT2A1, ARGFXP2, RP11-64D22.1, FABP2, CA6, TBX4, MALL, CABP1, UNC13C, FANCC, CIAO3, KIF19, IGFL4, LRRC8E, RP11-118H4.1, BCO2, SPDYE10, RDH16, CYP2B7P, LECT2,
TCAM1P, WASHC2EP, ZC3H12B, FAM153A, NOS1, GTPBP8, CBR4, RP11-586D19.1, FUT1, NR1I3, RP11-10L12.2, DGKB, FBXO24, STK3, LRRC37A7P, ZNF630, PRICKLE3, WDR93, CD79A, ADPRH, COX6B2, VWC2, CALHM5, PON3, MRPS17P1
